Disease: right atrial isomerism
Species: Rattus norvegicus
Database: Alliance of Genome Resources disease annotations
Description: A visceral heterotaxy that is characterized by complete atrioventricular septal defect with a common atrium and univentricular AV connection, total anomalous pulmonary drainage, and transposition or malposition of the great arteries and that has material basis in homozygous mutation in the GDF1 gene on chromosome 19p12.
Identifier: DOID:0060856
Synonyms: Ivemark syndrome; right atrial isomerisms; right atrial isomerism with asplenia
Parent terms: is a visceral heterotaxy; is a autosomal recessive disease
Evidence codes: IEA electronic annotation

Associated genes (4):
- Acvr2b (activin A receptor type 2B): implicated via orthology, IEA based on Acvr2b (Mmu)
- Cfc1 (cryptic, EGF-CFC family member 1): implicated via orthology, IEA based on Cfc1 (Mmu)
- Gdf1 (growth differentiation factor 1): implicated via orthology, IEA based on GDF1 (Hsa)
- Zic3 (Zic family zinc finger 3): implicated via orthology, IEA based on zic3 (Dre)
